Set: Upregulated selctive inhibition of HDAC
Species: Homo sapiens
Database: Enrichr library Enrichr Users Contributed Lists 2020
Set type: gene lists contributed by users
Resource: https://maayanlab.cloud/Enrichr

Genes (69):
- TRIM14 (tripartite motif containing 14)
- SLC43A3 (solute carrier family 43 member 3)
- RAD23B (RAD23 nucleotide excision repair protein B)
- PDE4A (phosphodiesterase 4A)
- NOL10 (nucleolar protein 10)
- POLR3H (RNA polymerase III subunit H)
- TMEM79 (transmembrane protein 79)
- NRG1 (neuregulin 1)
- UBE2F (ubiquitin conjugating enzyme E2 F (putative))
- QTRT1 (queuine tRNA-ribosyltransferase catalytic subunit 1)
- ALDH8A1 (aldehyde dehydrogenase 8 family member A1)
- F8A2 (coagulation factor VIII associated 2)
- MANEAL (mannosidase endo-alpha like)
- ARPC3 (actin related protein 2/3 complex subunit 3)
- FLYWCH1 (FLYWCH-type zinc finger 1)
- KRT17 (keratin 17)
- MICAL3 (microtubule associated monooxygenase, calponin and LIM domain containing 3)
- TAF1A (TATA-box binding protein associated factor, RNA polymerase I subunit A)
- SCLY (selenocysteine lyase)
- TFAP2E (transcription factor AP-2 epsilon)
- GFOD1 (Gfo/Idh/MocA-like oxidoreductase domain containing 1)
- WDR76 (WD repeat domain 76)
- IMPDH1 (inosine monophosphate dehydrogenase 1)
- SEMA4B (semaphorin 4B)
- FMNL2 (formin like 2)
- ZNF655 (zinc finger protein 655)
- PPT2 (palmitoyl-protein thioesterase 2)
- MCM5 (minichromosome maintenance complex component 5)
- GNPDA1 (glucosamine-6-phosphate deaminase 1)
- PQBP1 (polyglutamine binding protein 1)
- URB2 (URB2 ribosome biogenesis homolog)
- SLC25A11 (solute carrier family 25 member 11)
- ATG4B (autophagy related 4B cysteine peptidase)
- RPS27A (ribosomal protein S27a)
- RIN1 (Ras and Rab interactor 1)
- TRNT1 (tRNA nucleotidyl transferase 1)
- F8A1 (coagulation factor VIII associated 1)
- RGL3 (ral guanine nucleotide dissociation stimulator like 3)
- TTN (titin)
- FZR1 (fizzy and cell division cycle 20 related 1)
- PTCD1 (pentatricopeptide repeat domain 1)
- GSDMD (gasdermin D)
- ZDHHC16 (zDHHC palmitoyltransferase 16)
- NOL6 (nucleolar protein 6)
- RANGAP1 (Ran GTPase activating protein 1)
- SLC23A2 (solute carrier family 23 member 2)
- TRPM2 (transient receptor potential cation channel subfamily M member 2)
- POLR3D (RNA polymerase III subunit D)
- ALDH1B1 (aldehyde dehydrogenase 1 family member B1)
- STIP1 (stress induced phosphoprotein 1)
- LSG1 (large 60S subunit nuclear export GTPase 1)
- SAMD5 (sterile alpha motif domain containing 5)
- MKI67 (marker of proliferation Ki-67)
- LARP4 (La ribonucleoprotein 4)
- CCDC66 (coiled-coil domain containing 66)
- DAPK3 (death associated protein kinase 3)
- SLC31A1 (solute carrier family 31 member 1)
- RAPGEF6 (Rap guanine nucleotide exchange factor 6)
- ZDHHC14 (zDHHC palmitoyltransferase 14)
- RRP12 (ribosomal RNA processing 12 homolog)
- SERPINH1 (serpin family H member 1)
- USP13 (ubiquitin specific peptidase 13)
- UNG (uracil DNA glycosylase)
- F8A3 (coagulation factor VIII associated 3)
- GTPBP2 (GTP binding protein 2)
- PFAS (phosphoribosylformylglycinamidine synthase)
- DISP2 (dispatched RND transporter family member 2)
- NFS1 (NFS1 cysteine desulfurase)
- EXOC3 (exocyst complex component 3)
